Organism: Homo sapiens
Source: ChEA3 tissue library, endocrine glands
Content: genes co-expressed with the factor in samples of this tissue

Co-expressed genes (300):
ZNF839P1, CTD-2134P3.2, ZNF518A, OR2A1, RPS21P4, TMED11P, RP11-23J9.7, ADGRG3, PRSS51, CFAP99, MAL2, H3P4, RP11-266K4.1, NUDT3, RP11-403I13.4, RP11-403F21.4, MT1X, CCPG1, TDH, KIZ, BP-2171C21.2, ANKRD18DP, RP11-248C1.3, HAPSTR1, DEFB109A,
RNF2P1, OR2C3, RP13-210D15.9, GUCY2C, RP11-382B18.5, PRB3, ENPP7P4, SPINK7, ZNF512, RNY4P13, ENPP7P1, RP11-369J21.13, HSFY2, RP5-937E21.8, BMS1P3, CTD-2547E10.6, ANKRD62P1, MRPL35P3, ALG1L2, RP11-303G3.6, BMS1P4, ZNF705EP, PARP4P3, CCDC179, XXBAC-BPG32J3.20,
DEFB109D, SSPN, C16orf82, RP1-172N19.1, DEFB109B, CXorf51B, SLC25A24P1, PPP1R2B, MED28P7, SUGT1, ADAM7, PPP1R2, PTCHD3P1, XX-FW81066F1.2, NBPF5P, RP11-73B2.6, RP11-23J9.6, RP11-206L10.8, UGT2B17, RP11-402G3.3, RP11-322N21.2, AC096579.13, PGBD4P3, RP11-794P6.2, PPP1R2P1,
DDN, TRBV27, TEX12, SYNM, ZNF705A, RP11-84A14.6, RP11-402G3.5, RPL23AP1, RP11-495P10.10, AC092835.2, MEI4, ENPP7P3, ACOT6, KIAA0040, CALML3, CATSPERZ, HCG27, TRGV2, RNASE11, CAPN3, BMS1P21, KLRA1P, CTD-2313N18.7, AC007875.2, RP11-184J23.2,
RPSAP41, TEX21P, TTC36, FAM236A, LMAN1L, ATE1OSP, RP11-322E11.6, RP11-249L12.1, H3-4, RP11-815J4.6, RP3-465N24.5, SAA2-SAA4, RP11-96L14.8, CYP4F25P, TP53TG3, ZBTB32, TUBA3C, IFNG, MICE, RP11-343C2.7, HMGB1P35, PFN1P6, RP11-702H23.2, RP11-236F9.2, AC010547.9,
MIPEPP3, DEFB131A, IFITM4P, BBOF1, CLDN34, AC090958.5, OR6E1P, RP11-141C7.2, RBBP4P2, MT1DP, CST13P, RP11-141C7.5, RP11-119D9.4, ANOS2P, RP11-645C24.4, CTD-2285G11.1, SCAMP1, CDR1, RP5-905H7.10, RP11-55J15.2, RNASE2, TSSK1B, AC131097.4, MBL1P, ULK4P1,
ST7, RP11-204M4.2, ANTXRL, DPYS, RP11-508N22.9, RP11-392E22.5, MCHR2, RP11-903H12.5, RP11-262H14.11, CLEC12B, RP11-295P9.13, RP11-551L14.8, LY6L, IQCH, NUPR2, COCH, PPP1R2P2, BMS1P7, RP11-368M16.7, TRGV3, OFD1P6Y, C1QTNF9, TRPC5OS, ANKRD20A4P, SUGT1P3,
OR10R2, RP11-131M6.1, RP11-50E11.2, OR10R3P, AC009120.3, TUBA3D, ALX3, CFAP47, PCBP2, ADAM5, AC213203.1, RP4-777O23.3, PFN1P4, OR2A9P, CDIPTOSP, AC098826.5, RP13-33H18.1, SLC30A5, NBPF4, RP11-123K3.4, ZNF337, PDXDC2P, SORD2P, GREP1, RNASE4,
RP11-746M1.2, CD99P1, LA16C-306E5.2, ANTXRLP1, C5orf67, OR6F1, TTC4P1, RP11-213G2.1, PARGP1, RP11-157L3.6, RPSAP65, POLDIP2, MMP12, RP11-451G4.2, SMURF2P1, RP11-104H15.12, AC005779.2, CH17-472G23.1, AC007272.3, NKAPP1, GOLGA8M, FXYD6-FXYD2, PTPRQ, RP11-403P17.5, AL450992.6,
PDXDC1, UCHL3, TMEM202, RP11-504P24.3, CTD-2666L21.1, ATXN3L, RP11-146B14.1, RBMY1A1, RP11-506K19.1, RP11-27I1.4, IL21, MGAM2, TPTE2P5, DNAJB8, REP15, PDZK1P1, RP11-265D19.6, PFN1P3, RP13-210D15.4, LILRA3, FGF10, LDC1P, AP005242.1, RPL23AP51, FRG2KP,
PLGLB2, RP11-553K23.2, CMTM2, RP11-250H24.2, GS1-259H13.13, KRT89P, RP11-419C5.2, FTCDNL1, RP11-43F13.1, IGHE, OR5BT1P, RP11-77K12.5, PRM2, PGA4, GFOD3P, RP11-885B4.2, DES, IDI2, RP11-407P15.1, ZP3RP, SPEM1, CCDC150P1, NFATC3, RP11-307F22.2, CALHM6,
OR7E12P, PFN1P8, DCAF8L2, CTB-161M19.2, BP-2189O9.2, UBXN8, AC243790.1, CXorf49, CXorf49B, ANKRD18A, RP11-340E6.1, PARG, ZCCHC18, ACSM5P1, RP11-100G15.10, STRIP1, AKR1C2, GLUD1P6, XXBAC-BPG181B23.6, ADAD2, RP11-408E5.4, GHRL, GS1-600G8.4, ERLEC1P1, STAC3

Transcription factor: ZFY (zinc finger protein Y-linked)
